Organism: Mus musculus (genes given as human orthologs)
Source: Harmonizome dataset Allen Brain Atlas Adult Mouse Brain Tissue Gene Expression Profiles
Set type: tissue
Association: gene-tissue associations by differential expression of gene across tissues
Measurement: gene expression by in situ hybridization

High expression (975):
OR4C45, POPDC3, UBR1, ARHGEF18, SMIM8, DIAPH3, EI24, MVK, C1QL4, ALKBH4, BCL2, EID3, GOLIM4, FLNC, ZSCAN22, POMT1, PTCD2, ADIPOR1, CLPB, P2RY2, RUFY1, ORC5, DPYS, RFK, INSC,
ARB2A, SPR, PFDN1, SLC7A2, SLBP, MIEN1, SAMD3, RFC1, PFKFB2, SPSB2, PROSER1, LGALS1, TRIM42, TSKS, P2RX5, DMAP1, RUBCN, GPC2, EIF6, DIS3, MRPL12, ANAPC13, HSPB2, KRT25, H1-3,
BUD23, WDR5B, SIAE, PPL, DNAJC15, PAPPA, ZCWPW2, STYXL1, TPD52L3, CASP14, LYSMD1, BTBD1, LRAT, CCDC198, BFAR, MRPS21, CALCB, HOXD9, B3GNT7, BCAS3, KLB, PNKP, MRGPRX1, TNNI1, GTF2F2,
GLB1L, DPAGT1, ANKRD49, GPAA1, KDM3B, SOWAHD, PARP3, SLC18A3, TRAF1, GPHN, TMEM143, CYP2U1, CD300C, NDUFB4, PTGES3, SPDYA, SARM1, UGGT1, EML4, TMEM184B, LSM4, SYNCRIP, MLANA, MNS1, KCTD15,
COQ7, MECOM, N4BP2, GET3, NGDN, PWWP2B, MUC6, TMEM86B, OR51I1, UPK3BL1, TREX2, TMIGD1, CIMAP1A, ZNF605, MRPL20, FKBP11, ACBD5, TMEM207, STC1, BCHE, GRB7, PRDX1, PRAP1, METAP1, MPPE1,
WDR41, SLA2, GZMH, MOGS, NOL12, MAPRE1, NOP9, HTRA1, SGCA, LOC390937, PAIP2B, ACTR1A, PLCE1, TTN, HSD17B13, RND3, NUDT7, TYW1, REEP4, BCL6, VTA1, CLEC4A, SPTLC1, LCP1, DNAJC18,
PIGH, CISD2, XK, VAV1, SYT15, TOP1MT, SUGT1, SI, RNF181, CCT6A, OR11H6, FES, BLMH, TLCD2, RBM46, DCAF10, XKR6, KRT13, ARL14EPL, ARHGAP24, EHMT2, MMP9, LZTS2, CSNK2B, MRPL39,
AGMAT, TNFSF14, SPINK5, ICAM4, PELI3, XKR9, EDF1, CHCT1, TMPRSS5, RAB13, NAA10, HLA-A, CTDSPL, NAB2, GLRA4, THOC3, MAP3K13, WDR1, UGCG, ADRA2B, ZNF48, MVB12B, TUBB4A, TRIP4, EPC2,
BRIX1, COL9A1, HEXIM2, MED31, CACNG2, TOPBP1, SDF2, MS4A5, CLEC11A, TM4SF4, IL33R, SSR2, DDRGK1, SLC27A4, DUS1L, ZFAND5, RPP30, ASIC5, NDUFB9, GSTM3, KDELR2, HSD3B2, NT5DC2, CBR1, TIMM10,
SPATA16, IZUMO1, INTS2, ARMH3, SMG9, COL14A1, TMEM150B, PGLYRP2, RAB7B, TAS2R60, LAP3, ZCCHC2, BCKDHB, PRR14L, MPND, BCKDK, MRPS22, ITGA1, TATDN1, NUDT12, STAT3, IL36A, LRRC14, CBX3, PWWP3B,
GRIN3B, MTO1, NFKBIB, TMEM14C, SYNC, PRSS37, CEACAM1, BCL7B, RASGRP4, DEPP1, FGR, ASB13, KATNIP, BORA, SLC45A3, FAT1, BSCL2, TBC1D2, SLC18A1, FGF18, CYB5D1, MROH9, IGF2BP3, EPS8L1, TIPIN,
RPS6KB1, MTIF3, PFN3, AGPS, PRRG2, LIFR, MED28, HDDC2, CDKN2D, ZSCAN21, LUC7L, ADAM9, LGALS8, SMURF1, LOC100130301, MME, RPL37, LSM3, VAC14, DCDC2, RGL2, SIAH3, GPT, NPAS3, NOTUM,
GSTM4, SENP5, SYK, P2RX3, PHOX2B, CDCP2, VPS53, ABTB1, HMOX1, C1orf35, PLD2, FBXO31, PSTPIP1, TGM1, NIPBL, PEX5L, MMP13, STAT1, ATP8B1, MYOF, OCM, RET, FLT3, TPGS1, FAM149B1,
CRYGB, RAB2B, TNK1, FAM89B, EXOSC3, IP6K3, TMEM140, ZNF296, NUAK1, RETREG1, PFN2, SEC24C, ALKBH6, FGFR4, WDR76, ACE2, PPP1R3G, CLTA, C3orf62, SLC9D1, PRKCI, AKAP10, PIP5K1B, TM2D1, REX1BD,
ZC2HC1A, S100B, SLC26A6, WWC2, ENTPD2, LETMD1, LGSN, RWDD4, FBXW10, TOB2, PDGFD, TASP1, PCYT2, INTS1, ICAM1, PPP2R5B, ESRP1, SURF6, LMO1, TBC1D10B, ZNF764, NSUN2, STK32A, SERINC3, BCL2L13,
SUFU, MAK16, SENP8, COMMD9, OLFML2B, NSUN3, OAS1, PPP4R1, CHMP3, HUNK, AXIN1, MUC5B, CFAP221, PPP2R2A, DNPEP, SEZ6L2, E2F2, METRNL, AKTIP, HSD17B2, MPV17L2, IARS2, LCOR, WNT8B, SEC31A,
TIMM50, LRRC58, TRAIP, FOXL1, MPC1, MCAM, MTAP, HNMT, PRXL2B, FTSJ1, PPIG, ACTC1, OMA1, HOXB9, NFKB2, METTL14, CYP51A1, OR8D4, CACNG5, DEFB116, ARRDC3, CAPN2, ERBB2, FBXO2, UGT1A6,
PAFAH1B1, MSANTD3, TMEM147, TFB1M, MED20, PRUNE2, SPACA7, EPHB2, LNPEP, SP7, APOE, RHOV, MZT2A, SEM1, ERP27, PIAS4, ZFTA, RGS19, TMEM170A, ATOX1, NFATC2, ARHGAP23, MAPK6, FSTL1, SLC4A2,
HIP1, PLAU, PPP2R2B, INPP5F, UBE2M, PNPLA3, RWDD1, ITPRIPL1, NEFL, ECSIT, MAP7, HFE, CDK15, PACRG, COL13A1, OAZ2, ITGB4, SHISAL2B, CD55, MOB1B, CDX4, VCPKMT, GSTZ1, PIGO, KCTD10,
GOLT1A, SURF2, IRAK3, VDAC3, RXFP2, TMEM106C, BBLN, STMN3, EIF2B4, ISG15, SLC9A7, SLC10A3, SLC45A1, ZDHHC9, CCP110, SGPL1, LAYN, PLAAT3, PMP22, WDR18, MUCL3, KLHL15, ELL3, USP25, NAPRT,
PAQR4, UBE2F, TEPSIN, HYCC1, LPP, GRK4, NCAPD2, NDUFS6, ACBD3, KLHL24, PTGER4, PABPC1L, SBNO2, EXO5, DIABLO, CNIH1, GPR68, CDC25C, IKBKB, PRELID3B, NUP210L, ZC3HAV1L, GSDMD, APOBEC2, ENTPD3,
ITGB7, PTRH2, ZUP1, CSRP2, HSPB8, SLC51A, SAR1B, ISG20, RNASEH2A, TNFRSF1A, TLR7, ADAM19, VWA1, AKNA, NUP42, CPNE1, SLC5A7, GPSM1, GPR75, ZMAT5, NMB, HOXC10, ETFRF1, EIF3B, SSRP1,
SMAD7, RCL1, ANO10, BRI3, FAABTP, SVIP, DPPA4, DDA1, DHRS11, MPLKIP, MS4A6A, HMG20B, AASDHPPT, EPRS1, AR, BTF3L4, EXOSC2, CYB5R1, FBXO42, ACSS2, APLN, CYCS, RPA2, TMEM242, GCLC,
RCSD1, FCHSD2, RDH14, EFNA4, ARRDC5, UCKL1, BCAT1, ENDOD1, QDPR, FABP6, MAGEB1, GLUL, PTGDR2, SH3BP1, GMFB, GALR2, CA1, ENO3, DMTF1, SLC19A2, ATP1B3, SLC2A8, MRPL58, ST3GAL3, HES6,
GNG3, AP5Z1, NDUFAB1, SUPV3L1, CCDC22, KTI12, ATP5PO, TAX1BP1, CTXN2, NTMT1, UBE2V1, TMEM219, NOD1, BZW2, OOEP, LENG1, C19orf81, BSG, SPATA21, TAOK3, MAP3K11, FZD9, MYL6, AQP9, PARD3B,
CDK2AP1, PHF1, CDX2, GFI1B, ENKD1, ADAT2, MPST, FPGS, PRRG4, FGF1, LACTB, CDC34, EDA2R, ATP6V1B1, ITSN1, KCNA1, DNAI7, UFD1, TIGD3, KIFC1, SCRN2, ZNF2, USP33, TOMM20, TRAF3,
ERICH1, SSUH2, AAMDC, KAT2B, GNAT1, FASTK, ABRAXAS2, ALOX5AP, C11orf52, SPACA3, SIGMAR1, SELENBP1, ADAMTSL5, YEATS2, TREX1, EFEMP2, KNSTRN, BTN1A1, CMC2, CAPZB, PHLDA2, RARS1, PYCR3, PDGFB, PICALM,
KCNMB1, RBM17, POLM, TMEM71, ZFP1, G0S2, SAMD11, PRMT2IP, CNOT2, DNAH8, COPS3, DNAAF11, GNE, HBS1L, TTK, ACSL6, UFSP2, SFRP2, KLHL27, RELB, KIF12, CCDC186, MED30, IL6ST, HSPB1,
SART3, COPS7B, UBAP2, AOAH, ZGRF1, NXNL2, MED18, CAPRIN1, ARMCX1, MANBAL, NECTIN4, SOD1, HACD4, LRP3, MFSD8, JUND, ANO4, TMEM102, AP3S1, ALLC, SPON2, FBF1, RAB3IL1, SLC22A24, CALR3,
LMO2, RNF216, PTAFR, TMEM50B, PRDX6, PRSS23, PCBP3, NMUR2, EHD4, FRYL, P2RY6, CIAO1, MTRES1, MED9, ZIK1, DSC1, GPR108, LBH, FBXO3, GTF2A1L, RASSF9, MARCHF2, C3orf38, NEIL2, UBE4A,
CCL21, IGSF3, CRYGD, HES1, POLE3, OTOS, PEX6, CPT1B, SCYL1, SPP2, TTI2, GTF3C5, TP53BP2, ITSN2, PGR, TBC1D2B, SMAD6, LAMTOR4, UFC1, DDIAS, SEC14L4, TMTC1, ANTKMT, GLI3, IL18RAP,
FBXL4, CEP290, HIBCH, CCDC121, ATG9A, ABCA6, HIKESHI, TRMT5, NTF4, PPM1A, SPATA46, SLC9A8, TARS2, URB1, ATP5PF, ZNF394, SCN9A, CMTM3, EIF4B, SFTPC, ACLY, ELMOD1, LRRC27, PLEKHA1, CASKIN2,
TYRP1, KGD4, NEUROG1, EHD1, CD93, GNA14, SIRT5, COX10, NCOA2, AGFG2, DHDH, RHOG, VARS1, ARHGAP35, C8orf33, GCNT1, SELENOT, RIPPLY2, GSDME, ABO, KCNE4, ESS2, GTF2B, NUTF2, CWF19L2,
CCDC77, TFPI2, TMEM125, SMYD1, ABCD1, CMTM4, EIF5B, MTA3, ILDR1, RNF13, WDR89, KHK, YWHAB, OR2T8, MBD3L1, UBQLN1, ESYT1, P2RX6, WNT10B, SMIM1, DMRT3, BNIP3, DHTKD1, WDR46, VPS33B,
EIF3A, DLX1, NUBP1, LRRC75B, VMO1, MYLK, ARHGAP22, NUAK2, RETSAT, COX14, ACTA2, MAGEA11, TMEM26, H2AZ1, SLC7A6, ZNF503, NSMAF, SLC10A4, DLGAP5, PLLP, DBP, NCOA7, NCK1, CEP41, BNIP3L,
DCTN3, NOG, N4BP2L2, CYP1A2, DDIT4L, QKI, RTP4, BPIFB1, HOXC11, CRYGN, BBS2, LRBA, SH3RF2, SAP30L, KLRD1, C19orf53, AFAP1, WEE2, DHX34, DNAJC21, CMTM5, FBXL18, PPP1R14A, EBP, WNK1,
PIGZ, UNG, CD151, LRRC26, PSMD10, FHL5, SAXO6, ELMO3, VSX1, OCEL1, S100A1, ACTB, CRYBB3, CPN2, FAM135A, MFSD6L, XPO7, CEP250, HTT, STK24, PLA2G2C, TRIM68, SPMIP9, WDR31, KLF12,
CACNG4, TCIM, FAM199X, SPATA19, COX15, BTBD2, DNAJA1, YTHDF2, EIF2S3, ADAMTSL3, RPL35A, RYK, MAP1B, PCOLCE2, MBP, KCNJ14, AHCYL2, ZNF474, KLHL30, SLC7A5, ABCA5, POU2AF2, RPL12, UGP2, CDV3,
LITAF, PACS2, SPTY2D1, SRPRA, STAB1, TPP2, NFKBIE, RAB30, ZNF511, NEFH, HEBP1, PTGDS, STX18, FCRL1, PIK3C2B, BHLHA9, OR51E1, TMEM234, SLC33A1, DOK4, NFKBIZ, RABEPK, FLVCR2, SIMC1, PLIN3

Low expression (615):
THEMIS, C1QB, IL20RA, CDON, GCM2, CLCN1, PCDHGA7, SPMAP2L, LY86, ZNF865, OR6A2, IL5, ZFP41, NR2C2, NT5C2, PATE2, MYOD1, NPFF, PNLIPRP2, FAM124A, TCFL5, CSNK2A2, SMURF2, OSGEP, C11orf91,
UCHL5, KPRP, LURAP1, GIPR, TAF6, SP2, GLCE, HDAC4, FOXF2, CCR8, KIF16B, MC3R, COLGALT1, SH2D7, SPNS3, ANKRD34A, NCOA3, DNAJB13, GPR20, SLC52A2, RTCB, ALPK3, MPZL3, PRSS57, HOXA7,
SLC6A19, UBA2, IL5RA, SNX33, VPS13B, STUM, ANKRD60, TRPC7, EFTUD2, C7, TROAP, CCNY, MPPED2, SAFB, PRPF38B, ARHGAP32, PROX1, KRTAP15-1, CATSPERD, NDST1, GANAB, CNPY1, CRYZL1, CLPX, MYCBP,
DCLRE1A, RBM15, CIMIP6, ATF5, RCVRN, NHLRC2, KDM6A, DRD1, TULP3, TLCD3A, KL, CRNKL1, SMAD2, CDC16, RBKS, GARIN1B, KDM2A, SSR4, CCDC134, UBE2D1, DBX2, KLF6, REC114, SNAI1, VHL,
ZMYM4, SEMA3G, TMEM52, SLC25A38, SETX, KIAA0825, RIBC2, ARID5A, CTSG, PTCRA, PCMTD2, MOV10, ADAMTSL1, QSOX2, PPRC1, SLC35D3, ZNF551, SAR1A, ARHGEF39, KLHL41, SLCO2A1, TNRC6C, TRIO, CCDC59, DEUP1,
DENND1A, C19orf18, COL19A1, RER1, BRD2, RAB12, RNF215, ZNF846, ZMYND8, ZNF786, ATXN7L1, ZFP36L1, MOCOS, IER3IP1, SCARF1, SRSF2, CCBE1, EPS8L2, CCDC138, TCP11X2, CNTNAP3, ALG3, RB1, SENP2, LINGO2,
VRK1, BBX, HIF3A, ARL6IP5, DESI2, DXO, RGS12, CCDC90B, WIZ, DLG3, GTPBP1, CYYR1, POLDIP2, GPR15, PPP1R15B, MRPL11, FOXD1, KCTD12, WDR73, LYPD5, PGGT1B, C12orf57, AP3B1, RS1, DOCK7,
TRPC3, ZPLD1, RBFOX2, IL1RAPL2, RFLNB, STARD7, GPR3, NEB, UTP15, CLP1, SLC7A1, LAMP3, HNRNPC, UBE2Z, HUS1, BTNL2, C16orf96, LMBRD2, SAP30BP, FOXC1, FKRP, NEMP2, RGS8, ZMYM3, DPY19L3,
KCTD14, MDM4, PDCD4, GBP5, ZNF799, ARSB, CEBPD, TM2D2, ZNF641, PRDM10, PEX2, PSME3IP1, DDOST, SERPINA7, ZNF142, SLC15A1, FAM110D, CRMP1, NALCN, LAMB1, CFB, PCDHGB7, RALGAPB, STOX2, CDK5RAP3,
GALNT16, MIXL1, DDX19A, TOP2B, STAG3, URM1, KCNF1, PRDM14, ZNF597, GAS2L3, FITM1, LOC102288414, TET2, EEPD1, SLC25A21, AGK, ZNF275, NUP153, RINT1, FXYD5, OR9Q1, SOX4, KCTD20, ASCC1, SOCS2,
TRIL, IRAK4, GASK1B, CSRNP3, SULF1, SYCP1, ETV5, PRR14, NGRN, PBX2, CASP2, CHST11, DAXX, SIPA1L1, NEUROG2, PPP1R11, CASP7, SSNA1, SPOUT1, DCDC1, GPBAR1, ACAP3, TRAT1, NRARP, EGR2,
TOLLIP, SDR16C5, MGAT2, ZNF579, CHML, COQ9, ALDH6A1, NEDD8, NEXN, RETREG2, QPCTL, LONP1, ZNF717, BIRC6, MYO9B, H2BW2, PPT1, SYT1, EXT2, ACKR2, MEA1, CDC42SE2, SRPX2, GALNT15, CPSF7,
ASB11, EMC2, TMEM253, HNRNPLL, KAT2A, ZNF280B, ITCH, UCMA, C6orf15, DDX31, PRF1, FIRRM, PDZRN3, SLC2A13, METTL8, SOWAHA, IGFBP4, CNOT10, WNK2, SPG21, CNEP1R1, UBTF, OVCA2, PSMD3, ZNF445,
FRMPD2, PRSS33, KMT5B, TRAPPC11, FBXL19, TOB1, B3GALT2, LARGE2, PUM2, OIP5, VIT, PIBF1, ERO1A, PNISR, SHMT2, CFAP44, ZSCAN26, PTPN5, CHERP, TRAM1L1, CNOT3, NLGN3, SETDB1, ARFGAP2, MYF5,
HIPK2, SREK1, OSR2, TTYH3, RAI14, CNPY4, TMEM67, TOE1, SSTR1, HACL2, PEX11A, PCDHGA4, SCP2D1, TRIML1, SRSF9, UQCC4, SLC16A2, RBM10, TNFAIP3, PITPNM2, XRRA1, SYBU, STX5, PHF3, PPP1R21,
CPXM2, DIDO1, TSPAN5, WSB2, TMA7, NFATC2IP, MEAF6, TRAF4, SCGN, NPY2R, PDX1, ZFP28, FBXL16, EPHA3, ZNF668, COMMD3-BMI1, PKP4, MRPL17, ID2, FER1L5, HECTD4, PSMA1, PRG2, DNMBP, GNAI3,
SPATA20, HYOU1, USP29, MARVELD1, SLC25A44, SETD2, SRSF6, OPN3, SNAP29, KRT6B, GDA, FUCA1, RGL3, AJAP1, SLC35F3, C2orf81, SH3KBP1, CTDSP2, XRN2, FCSK, NUDT16L1, SRI, ANAPC16, CLMN, STK38,
ACVR1B, TXN2, JHY, KLHL3, OR4D6, NT5M, CBX6, PPP1R1A, WDR44, UNC5C, IYD, OR51I2, GABPB2, CDIPT, KLHL42, FPR2, SLC8A1, HEG1, ANKRD52, SLC1A6, DCAF11, WDR26, LRRK2, SLITRK3, USP7,
SERINC1, SELPLG, SMNDC1, GCFC2, SCIN, FZD3, DSTN, SARAF, SAP130, TVP23B, KYNU, NOP58, TEX44, DNAJC17, CCER1, TLE6, OSR1, PM20D1, HIVEP2, SEPTIN12, IL12RB1, DZIP3, OR56A3, OTUD6A, PABPC4L,
SH3RF1, ARMC10, SP3, LY6G6C, SPATA24, RNF38, VAX1, CTSF, SHOX2, LAMA4, PDSS1, MTX2, ATF6, OSBPL8, PWWP2A, VPS33A, SMARCC2, NLGN2, RALGPS1, RBBP4, UNK, IL17F, LRRC15, CDHR4, CCDC15,
ACMSD, APEX2, GON4L, RGMA, GDPD2, OR4N5, HENMT1, CAND2, NKTR, MDH1, NEK8, SPRED2, ZNF180, CUL1, RARG, XIAP, CDH15, STX17, BRDT, SLC1A3, FGF14, HIC1, DRAP1, COL8A1, PTK2B,
EIF3L, TSSC4, WFIKKN2, MBOAT2, LCA5, KRT18, NSL1, PNN, YDJC, SRSF10, CTSW, IFT56, FOS, FAM53C, ZFR2, CHM, ACVR2A, MTHFD2L, NYAP2, CPNE2, IL1RAPL1, CLTRN, SRSF7, SPMAP1, LARGE1,
CUL4B, HPS1, GARNL3, CCDC28B, GPRC6A, PPP3CA, RPRM, RTL4, LACC1, CIMIP4, RILPL2, DCTN4, ZNF697, TMEM139, USP19, RABGAP1, WDR54, GM2A, YWHAE, FAN1, USP34, SPHK2, EGFR, TYROBP, SIRT4,
TAF2, DNAL4, HOXB1, PPP1R3D, MICAL2, EDN1, ZNF616, VCAM1, DSTYK, RPP25L, UGT2B17, ZIC2, TNRC6B, C8orf76, SMC3, ALPL, MIB1, SPATA32, FCGR2B, CAMKK2, WIPF2, GSX1, DAO, MDGA1, SERGEF,
MYO5C, GRIA1, CHCHD1, CLK4, AIF1, LYAR, SRSF1, BTG4, PCDHGA5, RMDN3, MED10, SEC61A1, AHCTF1, ANKS1B, PDZD11

Gene set: Superior olivary complex, lateral part
